Organism: Homo sapiens
Source: Harmonizome dataset GO Molecular Function Annotations 2015
Set type: molecular function

Genes (7):
- CHIA (chitinase acidic)
- CHI3L2 (chitinase 3 like 2)
- CHID1 (chitinase domain containing 1)
- CHI3L1 (chitinase 3 like 1)
- OVGP1 (oviductal glycoprotein 1)
- CTBS (chitobiase)
- CHIT1 (chitinase 1)

Gene list: chitinase activity
Catalysis of the hydrolysis of (1->4)-beta linkages of N-acetyl-D-glucosamine (GlcNAc) polymers of chitin and chitodextrins. (Gene Ontology, GO_0004568)
Link: http://amigo.geneontology.org/amigo/term/GO:0004568
